# Hyperparathyroidism neonatal severe primary

Organism: Homo sapiens
Source: Enrichr library Rare Diseases AutoRIF Gene Lists
Set type: genes associated with a disease
Resource: https://amp.pharm.mssm.edu/geneshot/

Genes (30):
- TSHR (thyroid stimulating hormone receptor)
- FSHR (follicle stimulating hormone receptor)
- MIP (major intrinsic protein of lens fiber)
- CYP24A1 (cytochrome P450 family 24 subfamily A member 1)
- PTH (parathyroid hormone)
- CTNNB1 (catenin beta 1)
- CASR (calcium sensing receptor)
- CDC73 (cell division cycle 73)
- CA2 (carbonic anhydrase 2)
- ZFX (zinc finger protein X-linked)
- HPRT1 (hypoxanthine phosphoribosyltransferase 1)
- GCM2 (GCM transcription factor 2)
- VDR (vitamin D receptor)
- MEN1 (menin 1)
- JUND (JunD proto-oncogene, AP-1 transcription factor subunit)
- SLC34A1 (solute carrier family 34 member 1)
- RET (ret proto-oncogene)
- APC (APC regulator of Wnt signaling pathway)
- WT1 (WT1 transcription factor)
- LIPA (lipase A, lysosomal acid type)
- AP2S1 (adaptor related protein complex 2 subunit sigma 1)
- ITCH (itchy E3 ubiquitin protein ligase)
- SRI (sorcin)
- KCNJ5 (potassium inwardly rectifying channel subfamily J member 5)
- HIC1 (HIC ZBTB transcriptional repressor 1)
- ECD (ecdysoneless cell cycle regulator)
- CCND1 (cyclin D1)
- CDKN1B (cyclin dependent kinase inhibitor 1B)
- GNA11 (G protein subunit alpha 11)
- EZH2 (enhancer of zeste 2 polycomb repressive complex 2 subunit)
